Organism: Homo sapiens
Source: TISSUES (Jensen lab), knowledge channel; confidence from 1 to 5
Aspect: BrendaTissueOBO

Genes annotated directly: confidence 4, UniProtKB-RC (19):
- ORM2 (orosomucoid 2)
- VNN1 (vanin 1)
- ADGRG6 (adhesion G protein-coupled receptor G6)
- GGT1 (gamma-glutamyltransferase 1)
- ACE2 (angiotensin converting enzyme 2)
- HPX (hemopexin)
- JCHAIN (joining chain of multimeric IgA and IgM)
- TF (transferrin)
- SERPINA1 (serpin family A member 1)
- LCN2 (lipocalin 2)
- CP (ceruloplasmin)
- ORM1 (orosomucoid 1)
- PIGR (polymeric immunoglobulin receptor)
- SERPINC1 (serpin family C member 1)
- APOH (apolipoprotein H)
- LGALS3BP (galectin 3 binding protein)
- ANPEP (alanyl aminopeptidase, membrane)
- FCGBP (Fc gamma binding protein)
- AZGP1 (alpha-2-glycoprotein 1, zinc-binding)

Term: digestive juice
Identifier: BTO:0000346
Child terms with annotated genes: bile (19)
